# cysteine-type endopeptidase activity (GO:0004197)

Organism: Danio rerio
Source: FishEnrichr library GO Molecular Function 2018
Set type: genes annotated to a Gene Ontology molecular function

Genes (92):
ctsba, usp18, capn9, caspb, zgc:103438, LOC100005129, usp20, ctss1, ctsll, casp20, casp23, zgc:110239, usp7, si:dkeyp-50d11, casp3a, cts12, atg4b, casp2, usp37, si:dkey-103e21, LOC101886133, casp6b.2, capn5b, casp6a, espl1,
si:dkey-19b23, zgc:85932, rce1a, si:dkey-239j18, atg4a, ctsla, caspbl, capn1, si:ch211-202f3, capn15, zgc:174855, usp25, capn2b, usp16, capn5a, LOC100005266, usp30, si:dkey-269i1, cflara, capn2l, si:dkey-26g8, zgc:123103, capn8, casp9, ctsz,
casp3b, capn10, tinagl1, usp47, casp10, casp8, si:dkey-228a15, capn3a, ctsbb, zgc:136872, pycard, usp33, ctsc, ctss2, usp12a, casp7, capn2a, caspa, usp40, ctsk, zgc:162184, ctsl, si:dkey-267n13, capn1a, ctsf,
snx7, usp13, ctsh, casp8l1, capn3b, zgc:174153, si:ch211-195h23, ctso, rce1b, capn12, lgmn, LOC100333521, ctslb, capn1b, si:dkey-183k8, LOC100331324, usp28
